Organism: Homo sapiens
Source: Enrichr library HuBMAP ASCT plus B augmented w RNAseq Coexpression
Set type: marker genes of a cell type
Resource: https://hubmapconsortium.github.io/ccf-asct-reporter/

Genes (99):
- FAM107A (family with sequence similarity 107 member A)
- PTPRT (protein tyrosine phosphatase receptor type T)
- RIMBP2 (RIMS binding protein 2)
- THY1 (Thy-1 cell surface antigen)
- DLG2 (discs large MAGUK scaffold protein 2)
- TMEM132C (transmembrane protein 132C)
- FAIM2 (Fas apoptotic inhibitory molecule 2)
- ADAM33 (ADAM metallopeptidase domain 33)
- PAMR1 (peptidase domain containing associated with muscle regeneration 1)
- HPSE2 (heparanase 2 (inactive))
- APLNR (apelin receptor)
- SPARCL1 (SPARC like 1)
- SLCO1C1 (solute carrier organic anion transporter family member 1C1)
- RGS7BP (regulator of G protein signaling 7 binding protein)
- LRRTM1 (leucine rich repeat transmembrane neuronal 1)
- SOX10 (SRY-box transcription factor 10)
- EDN3 (endothelin 3)
- ITIH5 (inter-alpha-trypsin inhibitor heavy chain 5)
- ITGA8 (integrin subunit alpha 8)
- CLEC14A (C-type lectin domain containing 14A)
- LDB2 (LIM domain binding 2)
- ADGRL3 (adhesion G protein-coupled receptor L3)
- KALRN (kalirin RhoGEF kinase)
- ADCY5 (adenylate cyclase 5)
- LRFN5 (leucine rich repeat and fibronectin type III domain containing 5)
- RCAN2 (regulator of calcineurin 2)
- ACKR1 (atypical chemokine receptor 1 (Duffy blood group))
- FRZB (frizzled related protein)
- DAAM2 (dishevelled associated activator of morphogenesis 2)
- SPON1 (spondin 1)
- GRIK3 (glutamate ionotropic receptor kainate type subunit 3)
- STMN2 (stathmin 2)
- EFS (embryonal Fyn-associated substrate)
- NTSR2 (neurotensin receptor 2)
- ABCA8 (ATP binding cassette subfamily A member 8)
- TNXB (tenascin XB)
- ADCYAP1R1 (ADCYAP receptor type I)
- TCEAL6 (transcription elongation factor A like 6)
- PDZRN4 (PDZ domain containing ring finger 4)
- NTRK2 (neurotrophic receptor tyrosine kinase 2)
- WSCD2 (WSC domain sialate O sulfotransferase 2)
- APOD (apolipoprotein D)
- DBX2 (developing brain homeobox 2)
- CNTN4 (contactin 4)
- CHRDL1 (chordin like 1)
- PLPPR4 (phospholipid phosphatase related 4)
- OPALIN (oligodendrocytic myelin paranodal and inner loop protein)
- AQP1 (aquaporin 1 (Colton blood group))
- CADM3 (cell adhesion molecule 3)
- RSPO2 (R-spondin 2)
- PHYHIP (phytanoyl-CoA 2-hydroxylase interacting protein)
- PTPN5 (protein tyrosine phosphatase non-receptor type 5)
- CRYAB (crystallin alpha B)
- LGI4 (leucine rich repeat LGI family member 4)
- PRIMA1 (proline rich membrane anchor 1)
- FHL5 (four and a half LIM domains 5)
- RASL12 (RAS like family 12)
- TRIL (TLR4 interactor with leucine rich repeats)
- PPP1R1B (protein phosphatase 1 regulatory inhibitor subunit 1B)
- EDNRB (endothelin receptor type B)
- PTH1R (parathyroid hormone 1 receptor)
- PMP2 (peripheral myelin protein 2)
- GABRG1 (gamma-aminobutyric acid type A receptor subunit gamma1)
- ADGRB3 (adhesion G protein-coupled receptor B3)
- RUNX1T1 (RUNX1 partner transcriptional co-repressor 1)
- NDRG2 (NDRG family member 2)
- FAM162B (family with sequence similarity 162 member B)
- WIF1 (Wnt inhibitory factor 1)
- GPIHBP1 (glycosylphosphatidylinositol anchored high density lipoprotein binding protein 1)
- TCEAL5 (transcription elongation factor A like 5)
- JAM2 (junctional adhesion molecule 2)
- ATP1A2 (ATPase Na+/K+ transporting subunit alpha 2)
- RGS5 (regulator of G protein signaling 5)
- RBFOX1 (RNA binding fox-1 homolog 1)
- NRXN1 (neurexin 1)
- IGSF21 (immunoglobin superfamily member 21)
- HTR4 (5-hydroxytryptamine receptor 4)
- ADAMTS8 (ADAM metallopeptidase with thrombospondin type 1 motif 8)
- HAPLN2 (hyaluronan and proteoglycan link protein 2)
- SORBS1 (sorbin and SH3 domain containing 1)
- APCDD1 (APC down-regulated 1)
- PREX2 (phosphatidylinositol-3,4,5-trisphosphate dependent Rac exchange factor 2)
- GSTM5 (glutathione S-transferase mu 5)
- HEPH (hephaestin)
- HYDIN2 (HYDIN axonemal central pair apparatus protein 2 (pseudogene))
- FREM1 (FRAS1 related extracellular matrix 1)
- LMOD1 (leiomodin 1)
- PLP1 (proteolipid protein 1)
- CXCL14 (C-X-C motif chemokine ligand 14)
- TEK (TEK receptor tyrosine kinase)
- SCN4B (sodium voltage-gated channel beta subunit 4)
- CACNA1C (calcium voltage-gated channel subunit alpha1 C)
- SHISA6 (shisa family member 6)
- FGF10 (fibroblast growth factor 10)
- ZNF423 (zinc finger protein 423)
- PTPRD (protein tyrosine phosphatase receptor type D)
- PDGFRA (platelet derived growth factor receptor alpha)
- SMOC2 (SPARC related modular calcium binding 2)
- TMEM235 (transmembrane protein 235)

Gene set: Inh L2-3 Sst Nmu (id:304)
